Transcription factor: Ptf1a (pancreas specific transcription factor, 1a) (part 3 of 3)
Species: Mus musculus
Database: TFLink, small- and large-scale evidence

Targets, continued:
Rab11fip1, Rab11fip3, Rab11fip4, Rab11fip5, Rab13, Rab14, Rab17, Rab18, Rab1a, Rab20, Rab21, Rab24, Rab25, Rab27a, Rab27b, Rab28, Rab29, Rab2a, Rab2b, Rab30, Rab31, Rab33a, Rab33b, Rab34, Rab35,
Rab39a, Rab3a, Rab3c, Rab3d, Rab3gap1, Rab3il1, Rab40b, Rab40c, Rab43, Rab4a, Rab4b, Rab5a, Rab5b, Rab5c, Rab5if, Rab6a, Rab7, Rab8b, Rabac1, Rabep1, Rabep2, Rabepk, Rabgap1, Rabgap1l, Rabgef1,
Rabggta, Rabggtb, Rabif, Rabl2, Rabl3, Rac1, Rac3, Racgap1, Rack1, Rad1, Rad17, Rad18, Rad21, Rad23a, Rad23b, Rad50, Rad51, Rad51ap1, Rad51ap2, Rad51b, Rad51d, Rad52, Rad54b, Rad54l, Rad54l2,
Rad9a, Rad9b, Radil, Rae1, Raet1d, Raet1e, Raf1, Rai1, Rala, Ralb, Ralbp1, Ralgapa2, Ralgapb, Ralgps1, Ralgps2, Raly, Ralyl, Ramac, Ramacl, Ran, Ranbp1, Ranbp10, Ranbp17, Ranbp2, Ranbp3,
Ranbp3l, Ranbp6, Ranbp9, Rangap1, Rangrf, Rap1a, Rap1b, Rap1gap, Rap1gap2, Rap1gds1, Rap2c, Rapgef1, Rapgef2, Rapgef3, Rapgef6, Rapgefl1, Raph1, Rapsn, Rara, Rarb, Rarg, Rarres1, Rars1, Rars2, Rasa3,
Rasa4, Rasal2, Rasd1, Rasef, Rasgrp2, Rasgrp3, Rasl10a, Rasl11a, Rasl11b, Rasl12, Rassf1, Rassf10, Rassf3, Rassf4, Rassf5, Rassf6, Rassf7, Rassf8, Raver1, Rb1, Rb1cc1, Rbak, Rbbp5, Rbbp6, Rbbp7,
Rbbp8, Rbbp8nl, Rbbp9, Rbck1, Rbfox2, Rbfox3, Rbis, Rbks, Rbl1, Rbl2, Rbm10, Rbm12, Rbm12b1, Rbm14, Rbm15, Rbm15b, Rbm18, Rbm19, Rbm22, Rbm25, Rbm26, Rbm27, Rbm33, Rbm34, Rbm38,
Rbm39, Rbm4, Rbm42, Rbm43, Rbm45, Rbm47, Rbm48, Rbm4b, Rbm5, Rbm6, Rbm7, Rbm8a, Rbms1, Rbms3, Rbmxl1, Rbpj, Rbpjl, Rbpms, Rbsn, Rc3h1, Rc3h2, Rcan1, Rcan2, Rcan3, Rcbtb1,
Rcbtb2, Rcc1, Rcc1l, Rcc2, Rccd1, Rce1, Rchy1, Rcn1, Rcn3, Rcor2, Rcor3, Rd3, Rd3l, Rdh10, Rdh11, Rdh12, Rdh13, Rdh14, Rdh5, Rdm1, Rdx, Recql, Recql4, Recql5, Reep4,
Reep5, Reg1, Reg2, Reg3a, Reg3b, Reg3d, Relb, Relch, Rell1, Rell2, Reln, Rem2, Repin1, Reps2, Rer1, Rere, Resf1, Resp18, Rest, Retreg1, Retreg2, Retreg3, Retsat, Rev1, Rex1bd,
Rexo1, Rexo4, Rexo5, Rfc1, Rfc2, Rfc3, Rfc4, Rfc5, Rfesd, Rffl, Rfk, Rflna, Rft1, Rfwd3, Rfx1, Rfx2, Rfx3, Rfx5, Rfx7, Rfxank, Rfxap, Rgl1, Rgma, Rgp1, Rgs11,
Rgs13, Rgs17, Rgs2, Rgs3, Rgs6, Rgs7, Rgs8, Rgs9, Rgs9bp, Rhbdd1, Rhbdd2, Rhbdd3, Rhbdf1, Rhbdf2, Rhbdl2, Rhbdl3, Rhcg, Rhd, Rheb, Rhno1, Rhoa, Rhob, Rhobtb1, Rhobtb2, Rhobtb3,
Rhof, Rhog, Rhoj, Rhoq, Rhot2, Rhou, Rhpn1, Rhpn2, Ric1, Ric8a, Ric8b, Rictor, Rida, Riiad1, Rilp, Rilpl1, Rimbp2, Rimklb, Rint1, Riok1, Riok2, Riok3, Riox1, Riox2, Ripk1,
Ripk2, Ripk3, Ripor1, Ripor2, Ripor3, Ripply1, Rit1, Rita1, Rlf, Rmc1, Rmdn1, Rmdn2, Rmdn3, Rmi1, Rmi2, Rmnd1, Rmnd5a, Rmp64, Rnase1, Rnase4, Rnaseh2a, Rnaseh2b, Rnaseh2c, Rnasek, Rnasel,
Rnd1, Rnd2, Rnd3, Rnf10, Rnf103, Rnf11, Rnf111, Rnf113a1, Rnf114, Rnf115, Rnf121, Rnf122, Rnf123, Rnf128, Rnf13, Rnf135, Rnf139, Rnf141, Rnf145, Rnf146, Rnf149, Rnf150, Rnf157, Rnf167, Rnf168,
Rnf169, Rnf170, Rnf181, Rnf182, Rnf185, Rnf186, Rnf187, Rnf19a, Rnf2, Rnf20, Rnf207, Rnf214, Rnf215, Rnf216, Rnf217, Rnf220, Rnf222, Rnf225, Rnf25, Rnf26, Rnf31, Rnf32, Rnf34, Rnf38, Rnf4,
Rnf40, Rnf43, Rnf44, Rnf5, Rnf7, Rnf8, Rnft1, Rnft2, Rngtt, Rnh1, Rnmt, Rnpc3, Rnpep, Rnpepl1, Rnps1, Ro60, Robo1, Robo2, Robo3, Robo4, Rock1, Rock2, Rogdi, Rom1, Romo1,
Ropn1l, Ror1, Rora, Rorc, Rp2, Rpa1, Rpa3, Rpain, Rpap1, Rpap2, Rpe, Rpf1, Rpf2, Rpgr, Rpgrip1, Rpgrip1l, Rph3al, Rpia, Rpl10, Rpl10a, Rpl12, Rpl13, Rpl13a, Rpl14, Rpl15,
Rpl17, Rpl18, Rpl18a, Rpl19, Rpl21, Rpl22, Rpl22l1, Rpl23, Rpl23a, Rpl24, Rpl26, Rpl27, Rpl27a, Rpl28, Rpl29, Rpl3, Rpl30, Rpl31, Rpl32, Rpl34, Rpl35, Rpl35a, Rpl36, Rpl36a, Rpl37,
Rpl37a, Rpl38, Rpl39, Rpl3l, Rpl4, Rpl41, Rpl5, Rpl6, Rpl7, Rpl7a, Rpl7l1, Rpl8, Rpl9, Rplp0, Rplp1, Rplp2, Rpn2, Rpp14, Rpp21, Rpp25l, Rpp30, Rpp38, Rprd1b, Rprd2, Rprm,
Rps12, Rps13, Rps14, Rps15, Rps15a, Rps16, Rps17, Rps18, Rps19, Rps19bp1, Rps2, Rps20, Rps21, Rps23, Rps23rg1, Rps25, Rps26, Rps27, Rps27a, Rps27l, Rps28, Rps29, Rps3, Rps3a1, Rps5,
Rps6, Rps6ka1, Rps6ka2, Rps6kb1, Rps6kc1, Rps7, Rps8, Rps9, Rpsa, Rptor, Rpusd1, Rpusd2, Rpusd3, Rpusd4, Rrad, Rraga, Rragc, Rragd, Rras, Rras2, Rreb1, Rrm1, Rrm2b, Rrp1, Rrp12,
Rrp15, Rrp36, Rrp7a, Rrs1, Rsad1, Rsad2, Rsbn1, Rsbn1l, Rsf1, Rskr, Rsl1d1, Rsl24d1, Rsph1, Rsph10b, Rsph14, Rsph3a, Rsph3b, Rsph9, Rspo2, Rspry1, Rsrc1, Rsrp1, Rsu1, Rtca, Rtcb,
Rtel1, Rtf1, Rtf2, Rtkn, Rtkn2, Rtl6, Rtn3, Rtn4, Rtn4ip1, Rtn4rl2, Rtp1, Rttn, Rubcn, Rufy2, Rufy3, Rufy4, Rundc1, Rundc3a, Runx1t1, Runx2, Rusc1, Rusc2, Rusf1, Ruvbl1, Ruvbl2,
Rwdd1, Rwdd2a, Rwdd2b, Rwdd3, Rwdd4a, Rxra, Rxrb, Rxrg, Rxylt1, Rybp, Ryr2, Ryr3, S100a1, S100a13, S100a16, S100a3, Sac3d1, Sack1b, Sack1d, Sack1e, Sacm1l, Sae1, Safb, Safb2, Sall4,
Samd10, Samd12, Samd13, Samd15, Samd4, Samd8, Samhd1, Samm50, Samtor, Sanbr, Sap30, Sap30bp, Sap30l, Sapcd2, Sar1a, Sar1b, Sardh, Sarm1, Sarnp, Sars1, Sars2, Sart1, Sart3, Sash1, Sass6,
Sat1, Satb1, Satb2, Saxo2, Saxo6, Saysd1, Sbds, Sbf1, Sbf2, Sbk1, Sbno1, Scaf1, Scaf11, Scaf4, Scaf8, Scamp1, Scamp2, Scamp3, Scamp4, Scara3, Scarb1, Scarb2, Scfd1, Scfd2, Scg3,
Scgb1c1, Schip1, Scly, Scmh1, Scml4, Scn11a, Scn2a, Scn8a, Scnm1, Scnn1a, Scnn1g, Sco2, Scoc, Scp2, Scrib, Scrn1, Scrn3, Sct, Scube2, Scx, Scyl1, Scyl3, Sdc1, Sdc4, Sdccag8,
Sde2, Sdf2, Sdf2l1, Sdf4, Sdha, Sdhaf2, Sdhaf3, Sdhaf4, Sdhb, Sdhc, Sdhd, Sdk1, Sdk2, Sdr39u1, Sdr9c7, Sds, Sdsl, Sec11a, Sec11c, Sec14l1, Sec14l2, Sec14l3, Sec14l4, Sec16a, Sec16b,
Sec22b, Sec22c, Sec23b, Sec24a, Sec24c, Sec31a, Sec31b, Sec61a1, Sec61a2, Sec61b, Sec61g, Sec62, Sec63, Secisbp2, Secisbp2l, Seh1l, Sel1l, Sel1l3, Selenbp1, Selenbp2, Selenof, Selenoh, Selenoi, Selenok, Selenom,
Selenoo, Selenop, Selenos, Selenot, Selenow, Selplg, Sem1, Sema3a, Sema3b, Sema3c, Sema3d, Sema3f, Sema3g, Sema4a, Sema4b, Sema4d, Sema5a, Sema6a, Sema6b, Sema6c, Sema7a, Senp1, Senp2, Senp3, Senp5,
Senp6, Senp7, Senp8, Sephs2, Sepsecs, Septin11, Septin12, Septin2, Septin7, Septin9, Serbp1, Serf2, Serinc1, Serinc2, Serinc3, Serinc4, Serinc5, Serp1, Serpina10, Serpina3i, Serpina6, Serpinb12, Serpinb1a, Serpinb6a, Serpine1,
Serpine2, Serpinf2, Serping1, Serpini1, Serpini2, Sertad1, Sertad2, Sertad3, Sertad4, Sesn1, Sesn2, Sesn3, Set, Setbp1, Setd1a, Setd2, Setd3, Setd5, Setd6, Setd7, Setdb2, Setmar, Setx, Sez6l, Sez6l2,
Sf1, Sf3a2, Sf3a3, Sf3b1, Sf3b3, Sf3b4, Sf3b6, Sfi1, Sfmbt1, Sfn, Sfpq, Sfr1, Sfrp2, Sfrp4, Sfswap, Sft2d1, Sft2d2, Sfxn2, Sfxn3, Sfxn4, Sfxn5, Sgce, Sgcg, Sgf29, Sgip1,
Sgk1, Sgk2, Sgms1, Sgms2, Sgo1, Sgo2, Sgpl1, Sgpp1, Sgpp2, Sgsh, Sgsm2, Sgsm3, Sgta, Sgtb, Sh2b1, Sh2b2, Sh2b3, Sh2d3c, Sh2d4a, Sh3bgrl, Sh3bgrl2, Sh3bgrl3, Sh3bp1, Sh3bp4, Sh3bp5,
Sh3bp5l, Sh3d19, Sh3gl1, Sh3gl3, Sh3glb1, Sh3kbp1, Sh3rf3, Sh3tc1, Sh3yl1, Shank2, Sharpin, Shb, Shc1, Shc4, Shcbp1, Shcbp1l, Shd, Shf, Shisa3, Shisa4, Shisa5, Shisa7, Shisal1, Shld1, Shmt2,
Shoc2, Shox2, Shpk, Shprh, Shroom1, Shroom2, Shroom3, Shroom4, Siae, Siah1a, Siah1b, Siah2, Siah3, Sidt1, Sidt2, Sigirr, Sigmar1, Sik2, Sike1, Sil1, Sin3a, Sinhcaf, Sipa1, Sipa1l1, Sipa1l3,
Sir2l1, Siral2, Sirt1, Sirt2, Sirt3, Sirt4, Sirt6, Sirt7, Six1, Six5, Ska1, Ska3, Skap2, Skic3, Skic8, Skida1, Skil, Skp1, Skp2, Slain1, Slain2, Slamf9, Slbp, Slc10a5, Slc10a6,
Slc10a7, Slc11a1, Slc11a2, Slc12a2, Slc12a3, Slc12a6, Slc12a8, Slc12a9, Slc13a2, Slc13a4, Slc14a2, Slc15a2, Slc15a4, Slc16a11, Slc16a13, Slc16a3, Slc16a4, Slc16a5, Slc16a6, Slc16a7, Slc16a9, Slc17a4, Slc17a5, Slc17a6, Slc18a1,
Slc19a2, Slc1a2, Slc1a3, Slc1a4, Slc1a5, Slc20a1, Slc20a2, Slc22a1, Slc22a13, Slc22a15, Slc22a17, Slc22a21, Slc22a23, Slc22a5, Slc22a7, Slc23a4, Slc24a3, Slc25a10, Slc25a11, Slc25a12, Slc25a14, Slc25a15, Slc25a16, Slc25a17, Slc25a19,
Slc25a20, Slc25a22, Slc25a23, Slc25a25, Slc25a26, Slc25a27, Slc25a28, Slc25a29, Slc25a3, Slc25a30, Slc25a32, Slc25a34, Slc25a35, Slc25a36, Slc25a39, Slc25a4, Slc25a40, Slc25a42, Slc25a44, Slc25a46, Slc25a48, Slc25a5, Slc25a51, Slc25a53, Slc26a1,
Slc26a11, Slc26a2, Slc26a6, Slc26a8, Slc26a9, Slc27a1, Slc27a4, Slc29a1, Slc29a2, Slc29a3, Slc29a4, Slc2a12, Slc2a13, Slc2a5, Slc2a6, Slc2a8, Slc30a1, Slc30a2, Slc30a6, Slc30a7, Slc30a9, Slc31a1, Slc31a2, Slc33a1, Slc33a2,
Slc35a1, Slc35a2, Slc35a3, Slc35a4, Slc35a5, Slc35b1, Slc35b2, Slc35b4, Slc35c1, Slc35d1, Slc35e1, Slc35e2, Slc35e4, Slc35f5, Slc35f6, Slc35g1, Slc35h1, Slc36a1, Slc36a4, Slc37a1, Slc37a3, Slc38a1, Slc38a10, Slc38a12, Slc38a2,
Slc38a3, Slc38a4, Slc38a6, Slc38a7, Slc38a9, Slc39a1, Slc39a10, Slc39a13, Slc39a14, Slc39a2, Slc39a3, Slc39a5, Slc39a6, Slc39a7, Slc39a8, Slc39a9, Slc3a2, Slc40a1, Slc41a1, Slc41a2, Slc43a1, Slc43a2, Slc44a1, Slc44a2, Slc44a3,
Slc45a3, Slc45a4, Slc46a3, Slc47a2, Slc49a3, Slc49a4, Slc4a1, Slc4a10, Slc4a1ap, Slc4a2, Slc4a3, Slc4a4, Slc4a7, Slc4a8, Slc50a1, Slc52a2, Slc5a10, Slc5a11, Slc5a5, Slc5a6, Slc60a2a, Slc60a2b, Slc60a2c, Slc61a1, Slc66a1,
Slc66a2, Slc68a1, Slc68a2, Slc6a20b, Slc6a4, Slc6a9, Slc71a2, Slc72a1, Slc7a1, Slc7a11, Slc7a4, Slc7a5, Slc7a6os, Slc7a7, Slc7a8, Slc8a3, Slc9a1, Slc9a2, Slc9a5, Slc9a7, Slc9a8, Slc9a9, Slc9b2, Slco1a5, Slco1a7,
Slco1b2, Slco2b1, Slco3a1, Slco4a1, Slco4c1, Slf1, Slf2, Slfn5, Slfn9, Slirp, Slit2, Slitrk2, Slitrk5, Slk, Slmap, Slpi, Sltm, Slx1b, Slx4, Slx4ip, Slx9, Smad2, Smad3, Smad4, Smad5,
Smad6, Smad7, Smagp, Smap1, Smap2, Smarca4, Smarca5, Smarcad1, Smarcal1, Smarcc1, Smarcc2, Smarcd1, Smarcd2, Smarcd3, Smarce1, Smc2, Smc3, Smc4, Smc6, Smchd1, Smco4, Smcp, Smcr8, Smdt1, Smg1,
Smg5, Smg6, Smg7, Smg8, Smg9, Smim10l1, Smim10l2a, Smim11, Smim12, Smim13, Smim14, Smim17, Smim18, Smim19, Smim24, Smim26, Smim29, Smim30, Smim33, Smim35, Smim43, Smim5, Smim7, Smim8, Smn1,
Smndc1, Smoc1, Smox, Smpd1, Smpd2, Smpd3, Smpd4, Smpdl3b, Smtn, Smu1, Smurf1, Smurf2, Smyd2, Smyd3, Smyd4, Smyd5, Snai1, Snai2, Snai3, Snap23, Snap29, Snap47, Snapc1, Snapc2, Snapc3,
Snapc4, Snapc5, Snapin, Snca, Sncaip, Snd1, Sned1, Snf8, Snhg16, Snip1, Snn, Snrk, Snrnp200, Snrnp25, Snrnp27, Snrnp35, Snrnp40, Snrnp70, Snrpa, Snrpa1, Snrpb, Snrpb2, Snrpd1, Snrpd2, Snrpd3,
Snrpe, Snrpf, Snrpg, Sntb1, Sntg1, Snu13, Snupn, Snw1, Snx1, Snx10, Snx11, Snx13, Snx14, Snx15, Snx17, Snx18, Snx19, Snx2, Snx21, Snx25, Snx29, Snx3, Snx32, Snx33, Snx5,
Snx8, Snx9, Soat1, Socs1, Socs2, Socs3, Socs4, Socs5, Socs6, Socs7, Sod1, Sod2, Son, Sorbs2, Sorbs3, Sorcs2, Sort1, Sos1, Sos2, Sostdc1, Sowahb, Sowahc, Sox10, Sox13, Sox15,
Sox21, Sox4, Sox6, Sox7, Sox9, Sp1, Sp100, Sp2, Sp3, Sp7, Spa17, Spaca6, Spaca7b, Spaca9, Spag1, Spag5, Spag9, Sparc, Spart, Spast, Spata1, Spata13, Spata17, Spata2, Spata20,
Spata31e2, Spata33, Spata45, Spata6l, Spata7, Spats2, Spats2l, Spc24, Spc25, Spcs1, Spcs2, Spcs3, Spdl1, Spdye4b, Specc1, Specc1l, Spef1, Spef1l, Speg, Spg11, Spg21, Spg7, Sphk1, Sphk2, Spice1,
Spin1, Spin4, Spindoc, Spink1, Spink10, Spink4, Spint2, Spmap2l, Spmip7, Spmip8, Spns1, Spns2, Spock2, Spon1, Spon2, Spop, Spout1, Sppl2a, Sppl2b, Sppl3, Spr, Spred1, Spred2, Spred3, Spring1,
Spry1, Spry2, Spryd3, Spryd4, Spryd7, Spsb2, Spsb3, Spsb4, Spta1, Sptan1, Sptbn1, Sptbn4, Sptlc1, Sptlc2, Sptssa, Sptssb, Spty2d1, Sqor, Sqstm1, Sra1, Srbd1, Srcap, Srcin1, Srd5a1, Srd5a2,
Srd5a3, Srebf1, Srek1ip1, Srf, Srfbp1, Srgap1, Srgap2, Srgap3, Sri, Srl, Srp14, Srp19, Srp68, Srp72, Srp9, Srpk1, Srpk2, Srpra, Srprb, Srr, Srrm1, Srrm2, Srrm3, Srrm4, Srrt,
Srsf1, Srsf10, Srsf11, Srsf12, Srsf2, Srsf3, Srsf4, Srsf5, Srsf6, Srsf7, Srsf9, Srxn1, Ss18, Ss18l1, Ss18l2, Ssb, Ssbp1, Ssbp2, Ssbp3, Ssh1, Ssh2, Ssh3, Ssmem1, Ssna1, Ssr2,
Ssr3, Ssrp1, Sstr1, Ssu72, Ssx2ip, St13, St14, St18, St3gal2, St3gal3, St3gal4, St3gal5, St6galnac2, St6galnac3, St7, St7l, St8sia1, St8sia3, St8sia6, Stac3, Stag1, Stam, Stam2, Stambp, Stambpl1,
Stap2, Stard10, Stard13, Stard3, Stard3nl, Stard4, Stard5, Stard6, Stard7, Stard9, Stat3, Stat5a, Stat5b, Stat6, Stau1, Stbd1, Stc2, Steap1, Steap3, Stil, Stim2, Stip1, Stk10, Stk11, Stk11ip,
Stk16, Stk17b, Stk24, Stk25, Stk3, Stk32b, Stk32c, Stk33, Stk36, Stk39, Stk4, Stk40, Stkld1, Stmn1, Stmn4, Stn1, Stom, Stoml1, Ston1, Ston2, Stox2, Stpg1, Stra6, Strada, Strap,
Strbp, Strip1, Strip2, Strn3, Strn4, Stt3a, Stt3b, Stub1, Stum, Stx11, Stx16, Stx17, Stx18, Stx19, Stx1a, Stx2, Stx3, Stx4a, Stx6, Stx7, Stx8, Stxbp1, Stxbp2, Stxbp3, Stxbp4,
Stxbp5, Stxbp6, Styk1, Styx, Styxl1, Sub1, Sucla2, Suclg1, Suco, Suds3, Sufu, Sugct, Sugp1, Sugp2, Sugt1, Sulf1, Sulf2, Sult1c2, Sult2b1, Sumf1, Sumf2, Sumo1, Sumo2, Sumo3, Sun1,
Sun2, Suox, Supt16, Supt20, Supt3, Supt4a, Supt5, Supt6, Supt7l, Supv3l1, Surf4, Surf6, Susd1, Susd6, Suv39h1, Suv39h2, Suz12, Svil, Svip, Swap70, Swi5, Swsap1, Swt1, Sybu, Sycn,
Sycp2, Syde2, Syf2, Syn2, Syn3, Syncrip, Syndig1, Syndig1l, Syne2, Syngr1, Syngr4, Synj1, Synj2bp, Synpo, Synrg, Sypl1, Sys1, Syt1, Syt11, Syt12, Syt15, Syt16, Syt3, Syt5, Syt6,
Syt7, Sytl1, Sytl3, Sytl4, Syvn1, Szrd1, Tab3, Tacc2, Tacc3, Taco1, Tada1, Tada2a, Tada2b, Tada3, Taf10, Taf11, Taf12, Taf13, Taf15, Taf1a, Taf1b, Taf1c, Taf1d, Taf3, Taf4,
Taf4b, Taf5, Taf5l, Taf6, Taf6l, Taf9, Tafa3, Tagln2, Tagln3, Tal1, Tal2, Taldo1, Tamalin, Tamm41, Tanc1, Tanc2, Tango2, Tank, Taok1, Taok2, Taok3, Tap1, Tapbp, Tapt1, Tarbp1,
Tarbp2, Tars1, Tars2, Tars3, Tasor, Tasor2, Tatdn2, Tatdn3, Tax1bp1, Tbata, Tbc1d1, Tbc1d10a, Tbc1d10b, Tbc1d12, Tbc1d13, Tbc1d14, Tbc1d16, Tbc1d17, Tbc1d19, Tbc1d20, Tbc1d22b, Tbc1d23, Tbc1d24, Tbc1d25, Tbc1d30,
Tbc1d31, Tbc1d32, Tbc1d4, Tbc1d5, Tbc1d7, Tbc1d8, Tbc1d8b, Tbc1d9, Tbc1d9b, Tbca, Tbcb, Tbcc, Tbccd1, Tbcd, Tbce, Tbcel, Tbck, Tbk1, Tbkbp1, Tbl1xr1, Tbl2, Tbl3, Tbp, Tbr1, Tbrg1,
Tbrg4, Tbx18, Tbx21, Tbx3, Tbx6, Tbxas1, Tc2n, Tcaf1, Tcaf2, Tcaim, Tcam1, Tcea1, Tcea2, Tcea3, Tceal3, Tceal9, Tceanc, Tceanc2, Tcerg1, Tcf12, Tcf19, Tcf3, Tcf4, Tcf7l2, Tchp,
Tcim, Tcirg1, Tcn2, Tcof1, Tcp1, Tcp11, Tcp11l1, Tcp11l2, Tcta, Tcte2, Tctn1, Tctn3, Tdg, Tdh, Tdp1, Tdp2, Tdrd5, Tdrd7, Tdrd9, Tdrkh, Tdrp, Tead2, Tead3, Tec, Tecpr1,
Tecpr2, Tecr, Tedc2, Tef, Tefm, Tekt1, Telo2, Ten1, Tenm2, Tenm3, Tenm4, Tent2, Tent4a, Tent5a, Tent5b, Tep1, Tepsin, Terb1, Terf1, Terf2, Terf2ip, Tert, Tesk1, Tesk2, Tet1,
Tet2, Tet3, Tex14, Tex2, Tex261, Tex264, Tex30, Tex52, Tex9, Tfam, Tfap2b, Tfap2e, Tfap4, Tfb1m, Tfb2m, Tfcp2, Tfdp1, Tfdp2, Tfeb, Tff2, Tfg, Tfip11, Tfpi, Tfpt, Tfrc,
Tgds, Tgfa, Tgfb1i1, Tgfbr1, Tgfbr2, Tgfbr3, Tgfbrap1, Tgif1, Tgif2, Tgoln1, Tgs1, Thap1, Thap11, Thap12, Thap2, Thap4, Thap7, Thbs3, Them4, Them5, Them7, Thg1l, Thnsl1, Thoc2, Thoc6,
Thoc7, Thop1, Thra, Thrap3, Thsd7a, Thtpa, Thumpd1, Thumpd3, Thy1, Thyn1, Tia1, Tial1, Tiam1, Ticam1, Tifa, Tigar, Tigd5, Timcc, Timeless, Timm10, Timm10b, Timm13, Timm17a, Timm17b, Timm21,
Timm22, Timm23, Timm29, Timm44, Timm50, Timm8b, Timm9, Timmdc1, Timp2, Timp3, Tinag, Tinf2, Tiparp, Tipin, Tiprl, Tirap, Tjap1, Tjp1, Tjp2, Tk1, Tkt, Tlcd1, Tlcd2, Tlcd3a, Tlcd4,
Tle1, Tle2, Tle3, Tle4, Tle5, Tle6, Tlk2, Tln1, Tlnrd1, Tlr2, Tlx2, Tm2d2, Tm2d3, Tm4sf4, Tm6sf1, Tm6sf2, Tm9sf2, Tm9sf4, Tma16, Tma7, Tmbim1, Tmbim4, Tmbim6, Tmc6, Tmc8,
Tmcc1, Tmcc2, Tmcc3, Tmco1, Tmco4, Tmed1, Tmed10, Tmed11, Tmed2, Tmed3, Tmed4, Tmed5, Tmed6, Tmed7, Tmed8, Tmed9, Tmeff1, Tmeff2, Tmem101, Tmem102, Tmem106b, Tmem106c, Tmem107, Tmem108, Tmem109,
Tmem11, Tmem115, Tmem116, Tmem117, Tmem119, Tmem120b, Tmem123, Tmem125, Tmem126a, Tmem126b, Tmem127, Tmem128, Tmem129, Tmem131, Tmem131l, Tmem132a, Tmem132c, Tmem135, Tmem138, Tmem139, Tmem143, Tmem144, Tmem147, Tmem14c, Tmem151a,
Tmem154, Tmem160, Tmem161a, Tmem161b, Tmem163, Tmem165, Tmem167, Tmem167b, Tmem168, Tmem169, Tmem170, Tmem170b, Tmem171, Tmem175, Tmem176a, Tmem176b, Tmem177, Tmem178b, Tmem179b, Tmem18, Tmem183a, Tmem184a, Tmem184b, Tmem186, Tmem19,
Tmem191, Tmem198, Tmem198b, Tmem201, Tmem203, Tmem205, Tmem208, Tmem209, Tmem212, Tmem214, Tmem216, Tmem218, Tmem219, Tmem220, Tmem221, Tmem222, Tmem223, Tmem229a, Tmem229b, Tmem230, Tmem232, Tmem235, Tmem237, Tmem238, Tmem240,
Tmem242, Tmem245, Tmem248, Tmem25, Tmem256, Tmem258, Tmem259, Tmem263, Tmem267, Tmem268, Tmem270, Tmem33, Tmem37, Tmem38a, Tmem38b, Tmem39a, Tmem41b, Tmem42, Tmem43, Tmem50a, Tmem50b, Tmem51, Tmem54, Tmem59, Tmem60,
Tmem62, Tmem63a, Tmem63c, Tmem64, Tmem65, Tmem67, Tmem68, Tmem69, Tmem72, Tmem79, Tmem80, Tmem87a, Tmem87b, Tmem9, Tmem94, Tmem95, Tmem97, Tmem9b, Tmf1, Tmie, Tmod2, Tmod3, Tmod4, Tmpo, Tmppe,
Tmprss2, Tmprss4, Tmprss5, Tmsb10, Tmt1a, Tmtc1, Tmtc2, Tmtc3, Tmtc4, Tmub1, Tmub2, Tmx1, Tmx2, Tmx3, Tmx4, Tnc, Tnfaip1, Tnfaip3, Tnfaip8, Tnfrsf11b, Tnfrsf12a, Tnfrsf14, Tnfrsf1a, Tnfrsf21, Tnfrsf22,
Tnfrsf23, Tnfrsf9, Tnfsf10, Tnfsf11, Tnfsf13, Tnik, Tnip1, Tnip2, Tnks, Tnks2, Tnni1, Tnnt1, Tnnt2, Tnpo1, Tnpo3, Tnr, Tnrc18, Tnrc6a, Tnrc6b, Tnrc6c, Tns1, Tns2, Tns3, Tob1, Tob2,
Toe1, Tollip, Tom1, Tom1l1, Tom1l2, Tomm20, Tomm22, Tomm40, Tomm40l, Tomm6, Tomm7, Tomm70a, Tomt, Top1, Top1mt, Top2a, Top2b, Top3a, Top3b, Top6bl, Topbp1, Topors, Tor1a, Tor1aip1, Tor1aip2,
Tor1b, Tor2a, Tor3a, Tox, Tox4, Tpbg, Tpcn1, Tpd52, Tpd52l1, Tpd52l2, Tpgs1, Tph1, Tph2, Tpi1, Tpk1, Tpm1, Tpm2, Tpm3, Tpm4, Tpmt, Tpp1, Tpp2, Tppp, Tppp3, Tpr,
Tpra1, Tprkb, Tprn, Tpst2, Tpt1, Tpx2, Tra2b, Trabd, Trabd2b, Traf1, Traf2, Traf4, Traf6, Traf7, Trafd1, Traip, Trak1, Trak2, Tram1, Tram2, Trap1, Trappc1, Trappc10, Trappc11, Trappc13,
Trappc14, Trappc2, Trappc2b, Trappc2l, Trappc3, Trappc4, Trappc6a, Trappc8, Trappc9, Trav13-2, Trbj2-1, Trbj2-2, Trbj2-3, Trbj2-4, Trbj2-5, Trbj2-7, Trbv2, Trdmt1, Treh, Trex1, Trf, Trgv7, Trhr, Triap1, Trib1,
Trib2, Trib3, Tril, Trim13, Trim16, Trim2, Trim23, Trim25, Trim27, Trim28, Trim3, Trim32, Trim35, Trim36, Trim37, Trim44, Trim45, Trim46, Trim47, Trim59, Trim62, Trim65, Trim67, Trim68, Trim69,
Trim7, Trim9, Trio, Triobp, Trip11, Trip12, Trip13, Trip4, Trip6, Trir, Trit1, Trmo, Trmt1, Trmt10a, Trmt10c, Trmt11, Trmt112, Trmt13, Trmt1l, Trmt2a, Trmt2b, Trmt44, Trmt6, Trmt61a, Trmt9b,
Trmu, Trnau1ap, Trnt1, Troap, Trp53, Trp53bp1, Trp53bp2, Trp53i13, Trp53inp1, Trp53inp2, Trp53rka, Trp53rkb, Trp73, Trpc1, Trpc3, Trpc4ap, Trpm1, Trpm5, Trpm6, Trpm7, Trpm8, Trps1, Trpt1, Trpv2, Trrap,
Trub1, Trub2, Try10, Try4, Try5, Tsacc, Tsc1, Tsc2, Tsc22d1, Tsc22d2, Tsc22d3, Tsc22d4, Tsen2, Tsen34, Tsen54, Tsfm, Tsga10, Tsga10ip, Tshr, Tshz1, Tshz2, Tsku, Tsn, Tsnax, Tsnaxip1,
Tspan1, Tspan12, Tspan14, Tspan17, Tspan18, Tspan33, Tspan4, Tspan6, Tspan9, Tspyl1, Tspyl4, Tspyl5, Tsr1, Tst, Tstd1, Ttbk2, Ttc1, Ttc12, Ttc13, Ttc14, Ttc16, Ttc17, Ttc19, Ttc21a, Ttc21b,
Ttc22, Ttc23, Ttc24, Ttc27, Ttc28, Ttc32, Ttc33, Ttc38, Ttc39a, Ttc39b, Ttc39d, Ttc4, Ttc41, Ttc5, Ttc7, Ttc8, Ttc9, Ttc9c, Ttf1, Ttf2, Tti1, Tti2, Ttk, Ttl, Ttll1,
Ttll10, Ttll11, Ttll12, Ttll13, Ttll3, Ttll4, Ttll5, Ttll6, Ttll7, Ttll9, Ttpal, Ttr, Ttyh1, Ttyh2, Ttyh3, Tub, Tuba1a, Tuba1b, Tuba1c, Tuba4a, Tuba8, Tubb1, Tubb4b, Tubb5, Tubd1,
Tube1, Tubg1, Tubg2, Tubgcp3, Tubgcp4, Tubgcp5, Tubgcp6, Tufm, Tulp4, Tusc1, Tusc2, Tut1, Tut4, Tut7, Tvp23a, Twnk, Twsg1, Txlna, Txlnb, Txlng, Txn1, Txn2, Txndc11, Txndc12, Txndc15,
Txndc16, Txndc17, Txndc5, Txndc9, Txnip, Txnl4b, Txnrd1, Txnrd3, Tyms, Tysnd1, Tyw1, Tyw2, Tyw3, Tyw5, Tzmp1, U2af1, U2af1l4, U2af2, U2surp, Uaca, Uap1, Uap1l1, Uba1, Uba5, Uba52,
Uba6, Uba7, Ubac2, Ubald1, Ubald2, Ubap1, Ubap1l, Ubap2, Ubap2l, Ubash3b, Ubb, Ubc, Ube2b, Ube2c, Ube2d1, Ube2d2a, Ube2d3, Ube2e2, Ube2e3, Ube2f, Ube2g1, Ube2g2, Ube2h, Ube2i, Ube2j1,
Ube2j2, Ube2k, Ube2l3, Ube2n, Ube2q1, Ube2r2, Ube2s, Ube2t, Ube2v1, Ube2v2, Ube2w, Ube2z, Ube3a, Ube3b, Ube3d, Ube4a, Ube4b, Ubfd1, Ubiad1, Ubl3, Ubl4a, Ubl5, Ubl7, Ublcp1, Ubn2,
Ubox5, Ubp1, Ubqln1, Ubqln2, Ubqln4, Ubr1, Ubr2, Ubr4, Ubr5, Ubtd1, Ubxn1, Ubxn10, Ubxn11, Ubxn2a, Ubxn4, Ubxn6, Ubxn8, Uchl1, Uchl3, Uchl5, Uck1, Uck2, Uckl1, Ucp2, Uevld,
Ufd1, Ufl1, Ufm1, Ufsp1, Ufsp2, Ugcg, Ugdh, Uggt1, Uggt2, Ugp2, Ugt1a1, Ugt2b34, Ugt2b35, Uhrf1, Uhrf2, Ulbp1, Ulk2, Ulk4, Umad1, Umod, Umodl1, Unc13b, Unc45a, Unc50, Unc5b,
Unc5c, Unc79, Ung, Unk, Upb1, Upf1, Upf2, Upf3a, Upf3b, Upk1a, Upk3a, Upp1, Upp2, Uqcc1, Uqcc3, Uqcc4, Uqcc5, Uqcc6, Uqcr10, Uqcr11, Uqcrc1, Uqcrc2, Uqcrh, Uqcrq, Urah,
Urb1, Urb2, Urgcp, Uri1, Urm1, Urod, Uros, Usb1, Use1, Usf2, Usf3, Ush1g, Ush2a, Uso1, Usp1, Usp10, Usp11, Usp12, Usp14, Usp15, Usp16, Usp18, Usp19, Usp2, Usp20,
Usp21, Usp22, Usp25, Usp28, Usp29, Usp3, Usp30, Usp31, Usp32, Usp33, Usp34, Usp37, Usp38, Usp39, Usp4, Usp42, Usp43, Usp45, Usp46, Usp47, Usp48, Usp49, Usp5, Usp53, Usp54,
Usp6nl, Usp8, Usp9x, Uspl1, Ust, Utp11, Utp14a, Utp14b, Utp15, Utp18, Utp23, Utp25, Utp3, Utp6, Uvrag, Uvssa, Uxs1, Vac14, Vamp1, Vamp2, Vamp4, Vamp8, Vangl1, Vangl2, Vapa,
Vapb, Vars1, Vash2, Vasp, Vat1, Vav2, Vcan, Vcf1, Vcf2, Vcl, Vcp, Vcpkmt, Vdac1, Vdac2, Vdac3, Vdr, Vegfa, Vegfd, Veph1, Vezf1, Vezt, Vgf, Vgll3, Vgll4, Vhl,
Vil1, Vill, Vim, Vipas39, Virma, Vit, Vkorc1, Vkorc1l1, Vldlr, Vma12, Vma21, Vma22, Vmac, Vmn1r4, Vmn1r42, Vmn1r50, Vmn2r57, Vmp1, Vpreb1a, Vps11, Vps13a, Vps13b, Vps13c, Vps13d, Vps16,
Vps18, Vps25, Vps26a, Vps26b, Vps26c, Vps28, Vps29, Vps33a, Vps35, Vps35l, Vps37c, Vps37d, Vps39, Vps41, Vps45, Vps4a, Vps4b, Vps50, Vps51, Vps52, Vps54, Vps72, Vps8, Vrk1, Vrk2,
Vrk3, Vsig10, Vsig2, Vta1, Vti1a, Vti1b, Vtn, Vwa1, Vwa2, Vwa3a, Vwa3b, Vwa5a, Vwa5b1, Vwc2l, Vwf, Wac, Wapl, Wars1, Wars2, Was, Wasf1, Wasf2, Washc1, Washc2, Washc3,
Washc4, Washc5, Wasl, Wbp1, Wbp11, Wbp1l, Wbp2, Wbp4, Wdfy1, Wdfy2, Wdfy3, Wdhd1, Wdpcp, Wdr1, Wdr11, Wdr12, Wdr13, Wdr17, Wdr18, Wdr19, Wdr24, Wdr25, Wdr26, Wdr3, Wdr31,
Wdr33, Wdr35, Wdr36, Wdr37, Wdr38, Wdr4, Wdr41, Wdr43, Wdr45, Wdr45b, Wdr47, Wdr5, Wdr53, Wdr54, Wdr5b, Wdr6, Wdr62, Wdr7, Wdr70, Wdr72, Wdr73, Wdr74, Wdr75, Wdr76, Wdr77,
Wdr81, Wdr82, Wdr89, Wdr90, Wdr93, Wdr95, Wdtc1, Wee1, Wfdc3, Wfikkn1, Wfikkn2, Wfs1, Whamm, Whr1, Whrn, Wif1, Wipf1, Wipi1, Wipi2, Wiz, Wnk1, Wnk2, Wnk4, Wnt5b, Wnt7a,
Wnt9a, Wrap53, Wrnip1, Wsb1, Wscd1, Wscd2, Wtap, Wwc1, Wwc2, Wwp1, Wwtr1, Xab2, Xaf1, Xbp1, Xiap, Xkr4, Xkr6, Xkr8, Xndc1, Xntrpc, Xpa, Xpc, Xpnpep1, Xpnpep3, Xpo1,
Xpo4, Xpo5, Xpo6, Xpo7, Xpot, Xpr1, Xrcc1, Xrcc2, Xrcc4, Xrcc5, Xrcc6, Xrn1, Xrn2, Xrra1, Xtbd1, Xxylt1, Xylb, Xylt1, Xylt2, Yae1d1, Yaf2, Yars1, Yars2, Ybx1, Ybx2,
Ybx3, Ydjc, Yeats2, Yes1, Yif1a, Yif1b, Yipf1, Yipf2, Yipf4, Yipf6, Yjefn3, Yju2, Yju2b, Ylpm1, Yme1l1, Yod1, Ypel1, Ypel2, Ypel3, Ypel5, Yrdc, Ythdc1, Ythdf1, Ythdf2, Ythdf3,
Ywhab, Ywhae, Ywhag, Ywhah, Ywhaq, Ywhaz, Yy1, Zbbx, Zbed4, Zbed6, Zbp1, Zbtb1, Zbtb11, Zbtb12, Zbtb14, Zbtb16, Zbtb18, Zbtb2, Zbtb20, Zbtb21, Zbtb22, Zbtb24, Zbtb25, Zbtb26, Zbtb3,
Zbtb34, Zbtb35, Zbtb37, Zbtb38, Zbtb4, Zbtb40, Zbtb41, Zbtb42, Zbtb44, Zbtb45, Zbtb48, Zbtb49, Zbtb5, Zbtb6, Zbtb7a, Zbtb7b, Zbtb7c, Zbtb9, Zc2hc1a, Zc2hc1b, Zc2hc1c, Zc3h10, Zc3h11a, Zc3h12a, Zc3h12c,
Zc3h13, Zc3h14, Zc3h15, Zc3h18, Zc3h3, Zc3h4, Zc3h6, Zc3h7a, Zc3hav1, Zc3hc1, Zcchc14, Zcchc17, Zcchc2, Zcchc24, Zcchc3, Zcchc4, Zcchc7, Zcchc8, Zcchc9, Zcwpw1, Zdbf2, Zdhhc12, Zdhhc13, Zdhhc14, Zdhhc17,
Zdhhc20, Zdhhc21, Zdhhc22, Zdhhc24, Zdhhc3, Zdhhc4, Zdhhc5, Zdhhc7, Zdhhc9, Zeb1, Zeb2, Zer1, Zfand2a, Zfand2b, Zfand3, Zfand4, Zfand5, Zfas1, Zfat, Zfc3h1, Zfhx2, Zfp1, Zfp1006, Zfp101, Zfp106,
Zfp11, Zfp110, Zfp111, Zfp112, Zfp113, Zfp119b, Zfp12, Zfp120, Zfp128, Zfp13, Zfp142, Zfp143, Zfp146, Zfp148, Zfp157, Zfp160, Zfp169, Zfp174, Zfp180, Zfp182, Zfp184, Zfp189, Zfp2, Zfp202, Zfp207,
Zfp212, Zfp213, Zfp217, Zfp219, Zfp229, Zfp235, Zfp236, Zfp239, Zfp24, Zfp248, Zfp251, Zfp26, Zfp260, Zfp263, Zfp266, Zfp27, Zfp273, Zfp28, Zfp280b, Zfp280d, Zfp281, Zfp282, Zfp286, Zfp287, Zfp30,
Zfp300, Zfp316, Zfp318, Zfp319, Zfp322a, Zfp324, Zfp326, Zfp329, Zfp334, Zfp335, Zfp35, Zfp354a, Zfp354b, Zfp36, Zfp362, Zfp367, Zfp369, Zfp36l2, Zfp383, Zfp384, Zfp385a, Zfp385b, Zfp386, Zfp395, Zfp397,
Zfp398, Zfp40, Zfp407, Zfp408, Zfp41, Zfp414, Zfp418, Zfp422, Zfp428, Zfp438, Zfp444, Zfp446, Zfp451, Zfp454, Zfp457, Zfp458, Zfp459, Zfp46, Zfp467, Zfp473, Zfp503, Zfp507, Zfp51, Zfp512, Zfp513,
Zfp516, Zfp518a, Zfp518b, Zfp524, Zfp526, Zfp532, Zfp536, Zfp54, Zfp551, Zfp553, Zfp558, Zfp560, Zfp563, Zfp566, Zfp568, Zfp579, Zfp58, Zfp580, Zfp592, Zfp593, Zfp595, Zfp597, Zfp598, Zfp60, Zfp605,
Zfp606, Zfp607b, Zfp608, Zfp609, Zfp61, Zfp612, Zfp617, Zfp619, Zfp62, Zfp622, Zfp623, Zfp628, Zfp629, Zfp638, Zfp639, Zfp64, Zfp644, Zfp646, Zfp65, Zfp652, Zfp653, Zfp655, Zfp658, Zfp661, Zfp663,
Zfp664, Zfp668, Zfp672, Zfp677, Zfp68, Zfp687, Zfp688, Zfp689, Zfp69, Zfp692, Zfp696, Zfp697, Zfp703, Zfp704, Zfp706, Zfp707, Zfp708, Zfp715, Zfp719, Zfp729a, Zfp729b, Zfp738, Zfp74, Zfp740, Zfp747,
Zfp747l1, Zfp748, Zfp750, Zfp758, Zfp759, Zfp760, Zfp763, Zfp764, Zfp764l1, Zfp768, Zfp770, Zfp771, Zfp773, Zfp777, Zfp784, Zfp787, Zfp788, Zfp790, Zfp791, Zfp800, Zfp804a, Zfp809, Zfp81, Zfp810, Zfp811,
Zfp819, Zfp820, Zfp825, Zfp827, Zfp830, Zfp839, Zfp84, Zfp846, Zfp85, Zfp850, Zfp865, Zfp866, Zfp868, Zfp87, Zfp871, Zfp874b, Zfp879, Zfp882, Zfp9, Zfp91, Zfp93, Zfp937, Zfp938, Zfp94, Zfp940,
Zfp942, Zfp944, Zfp945, Zfp946, Zfp948, Zfp949, Zfp950, Zfp952, Zfp953, Zfp954, Zfp956, Zfp958, Zfp959, Zfp960, Zfp961, Zfp963, Zfp974, Zfp976, Zfp994, Zfpl1, Zfpm1, Zfr, Zfr2, Zfyve1, Zfyve16,
Zfyve26, Zfyve27, Zfyve28, Zg16, Zgpat, Zgrf1, Zhx1, Zhx2, Zhx3, Zic5, Zim1, Zkscan1, Zkscan14, Zkscan16, Zkscan2, Zkscan3, Zkscan6, Zkscan8, Zmat1, Zmat2, Zmat3, Zmat5, Zmiz2, Zmpste24, Zmym1,
Zmym4, Zmym6, Zmynd10, Zmynd12, Zmynd19, Zmynd8, Znfx1, Zng1, Znhit2, Znhit3, Znhit6, Znrd2, Znrf1, Znrf2, Znrf3, Zpbp2, Zpr1, Zranb1, Zranb2, Zranb3, Zscan12, Zscan2, Zscan20, Zscan21, Zscan22,
Zscan25, Zscan26, Zscan29, Zswim3, Zswim4, Zswim5, Zswim6, Zswim8, Zswim9, Zup1, Zw10, Zwilch, Zwint, Zxdc, Zyg11b, Zyx, Zzz3
